# Permanent neonatal diabetes mellitus-pancreatic and cerebellar agenesis syndrome ORPHA:65288

Organism: Homo sapiens
Source: Enrichr library Orphanet Augmented 2021
Set type: genes associated with a disease
Resource: http://www.orphadata.org/

Genes (101):
ABCC8, ACTL6B, ADCYAP1, ADGRA1, ASXL3, BARHL2, BHLHE23, BTBD17, CACNG5, CBLN1, CCDC177, CCDC92B, CCKBR, CDH22, CDK5R2, CELA3A, CELF3, CELF4, CENPVL1, CENPVL3, CFC1, CHRNA4, CHST8, CLVS2, CNTFR,
CRHR1, DACH2, DPYSL5, ELAVL4, EPHA8, FBLL1, GAD2, GDAP1L1, GPR148, GSX1, HCN4, HMX1, INSM1, IRS4, KCNB2, KCNC1, KCNIP1, KCNQ2, KIF1A, KLHL1, LHX5, LY6H, MAGEL2, MAPK8IP2, MSI1,
MYO3A, MYT1, NCAN, NEFM, NEUROD4, NEUROG1, NEUROG2, NHLH2, NOL4, NSG2, OLIG3, PAK5, PAX7, PCDH8, PHF21B, PNLIP, POU3F3, POU4F2, PRDM13, PTF1A, RAB3C, REG1CP, RFX6, RGS7, RIPPLY2,
RPRML, SCRT1, SERTM1, SH3GL2, SLC17A6, SLC32A1, SLC35F1, SLC8A2, SNAP91, SOX1, SOX3, SPSB4, SYCN, SYP, SYT3, TAC1, TMEM132E, TMEM179, TMEM196, TMEM200C, TRAPPC13P1, UNCX, ZCCHC12, ZDHHC22, ZIC3,
ZNF536
